Organism: Mus musculus
Source: Alliance of Genome Resources curated wild-type expression
Aspect: anatomical structure

Genes expressed here (1):
- Kdr (kinase insert domain protein receptor): (TS13, RNA in situ) PMID:8223275

Structure: left vitelline vein extraembryonic part
Identifier: EMAPA:16380
Parent terms: part of vitelline vein extraembryonic part; part of left vitelline vein
